Organism: Homo sapiens
Source: miEAA, Cellular miRNAome Highly expressed mature

microRNAs (8):
hsa-miR-26a-5p, hsa-miR-148a-3p, hsa-miR-92a-3p, hsa-miR-142-5p, hsa-miR-143-3p, hsa-miR-223-3p, hsa-miR-191-5p, hsa-let-7a-5p

microRNA set: Highly expressed in Neutrophil
